# negative regulation of neurotransmitter secretion

Organism: Mus musculus
Source: Gene Ontology annotations
Aspect: biological process
Evidence codes: IEA electronic annotation; IGI genetic interaction; IMP mutant phenotype; ISO sequence orthology; ISS sequence or structural similarity

Any process that stops, prevents, or reduces the frequency, rate or extent of the regulated release of a neurotransmitter.

Genes annotated directly (8):
- Ggcx (gamma-glutamyl carboxylase): involved in, IMP PMID:25264202; IEA; ISO
- Asic1 (acid-sensing ion channel 1): acts upstream of or within, IMP (negatively regulates neurotransmitter secretion) PMID:18094106
- Pnkd (paroxysmal nonkinesiogenic dyskinesia): acts upstream of or within, IGI with Rims1 PMID:25730884; IGI with Rims2 PMID:25730884 | involved in, IEA; ISO
- Nf1 (neurofibromin 1): acts upstream of or within, IGI with Ngf (negatively regulates neurotransmitter secretion) PMID:16298082; IMP (negatively regulates neurotransmitter secretion) PMID:16298082
- Gnao1 (guanine nucleotide binding protein, alpha O): involved in, ISS; ISO
- Syt1 (synaptotagmin I): involved in, ISO; IEA
- Slc30a1 (solute carrier family 30 (zinc transporter), member 1): involved in, ISO; IEA
- Syt4 (synaptotagmin IV): involved in, ISO; IEA

Further genes annotated to more specific terms (3):
- Prkn (parkin RBR E3 ubiquitin protein ligase)
- Htr6 (5-hydroxytryptamine (serotonin) receptor 6)
- Ppp1r9a (protein phosphatase 1, regulatory subunit 9A)

Identifier: GO:0046929
Synonyms: down regulation of neurotransmitter secretion; down-regulation of neurotransmitter secretion; downregulation of neurotransmitter secretion
Parent terms: is a regulation of neurotransmitter secretion; is a negative regulation of neurotransmitter transport; is a negative regulation of secretion by cell
Regulates: negatively regulates neurotransmitter secretion
Child terms with annotated genes: negative regulation of acetylcholine secretion, neurotransmission (1); negative regulation of spontaneous neurotransmitter secretion (2)
